# regulation of establishment of blood-brain barrier

Organism: Mus musculus
Source: Gene Ontology annotations
Aspect: biological process
Evidence codes: IMP mutant phenotype

Any process that modulates the rate, frequency or extent of the establishment of the blood-brain barrier, a selectively permeable structural and functional barrier that exists between the capillaries and the brain.

Genes annotated directly (2):
- Reck (reversion-inducing-cysteine-rich protein with kazal motifs): involved in, IMP PMID:28803732
- Adgra2 (adhesion G protein-coupled receptor A2): acts upstream of or within, IMP (regulates establishment of blood-brain barrier) PMID:21421844 | involved in, IMP PMID:28288111

Further genes annotated to more specific terms (2):
Ttpa Trpv1

Identifier: GO:0090210
Synonyms: regulation of establishment of BBB
Parent terms: is a regulation of cell development
Regulates: regulates establishment of blood-brain barrier
Child terms with annotated genes: negative regulation of establishment of blood-brain barrier (2)
